Set: EW-7
Species: Homo sapiens
Database: Enrichr library DepMap CRISPR GeneDependency CellLines 2023
Set type: genes whose CRISPR knockout reduces the fitness of a cancer cell line
Resource: https://depmap.org/

Genes (605):
AARS2, ABRAXAS1, ACAD9, ADAT3, ADRM1, AGAP2, AKIRIN1, ANKRD11, ANKRD49, ANKRD52, ANTXRL, AP3M2, APEX2, AQP5, ARID1A, ASIC1, ATAD5, ATF7, ATP2C1, ATP5MC1, ATP5MC2, ATP5MG, ATP5PF, ATP5PO, ATXN7L3,
B4GALNT1, BAP1, BARD1, BAZ1B, BBLN, BCS1L, BIRC2, BLTP2, BRAP, BRAT1, BRCA1, BRCA2, BRD2, BRD7, BRIP1, BRPF1, BTAF1, C17orf58, C18ORF21, C1D, C1QBP, C8orf33, CA5A, CACNB3, CACYBP,
CAMLG, CANT1, CAPRIN1, CCDC12, CCDC137, CCDC74B, CD63, CDC25A, CDH11, CDK10, CELA1, CENPO, CENPP, CENPQ, CEP152, CEP295, CEP44, CEP85, CEP97, CHTF18, CHTF8, CIAO2A, CIP2A, CITED4, CKS2,
CMTR2, COA5, COA7, COG4, COG5, COG6, COG7, COIL, COMTD1, COP1, COQ2, COX10, COX11, COX15, COX4I1, COX5B, CPOX, CSDE1, CWC25, CXCL2, CYC1, CZIB, DAP, DARS2, DAZAP1,
DCP2, DDA1, DDI2, DDIT3, DDX1, DDX31, DDX39A, DET1, DHX30, DICER1, DIS3L2, DNAAF5, DNAJB6, DNAJC19, DNAJC2, DNLZ, DOLK, DPCD, DPM1, DPM2, DPM3, DRAP1, DRG1, DSCC1, DUXA,
E2F1, EARS2, ECSIT, EDC4, EDF1, EEF1A1, EEF1AKMT3, EEFSEC, EFCAB12, EGR2, EIF4E2, ELOA, ELOF1, EMC4, ENPP7, ERAL1, ERCC1, ESCO2, FAAP100, FAAP24, FAM185A, FAM20A, FANCA, FANCC, FANCD2,
FANCE, FANCF, FANCI, FANCL, FANCM, FAR2, FARS2, FBLIM1, FCGR1A, FKBPL, FLI1, FLII, FOXA1, FOXO3B, FUBP1, FURIN, FUS, GATAD1, GATAD2A, GATB, GATC, GET1, GET4, GFM1, GGTLC1,
GLI1, GLIPR1L2, GLMN, GLRX3, GLRX5, GTPBP8, H1-2, H2AC25, H2AC7, H2AC8, H2BC14, H2BC17, H2BC26, H3C1, H3C11, H3C4, H3C7, H4C1, H4C2, H4C4, H4C9, HAPLN2, HAPSTR1, HBS1L, HCN2,
HEMK2, HEXIM1, HID1, HIGD2A, HOXA9, HOXC10, HOXD11, HOXD13, HOXD9, HROB, HSD17B10, HSF1, HSF5, HSP90AB1, HSPA14, HUS1, IER3IP1, IL9R, IMPDH2, INHBE, INS, INTS4, IRF2, ISCA1, ISG15,
IST1, JMJD6, JTB, KBTBD2, KCNJ9, KCNMB4, KDM1A, KDM5C, KDM8, KIDINS220, KIF18B, KIF22, KMT2D, KNTC1, KPNA2, KRABD5, KRT8, KRTAP5-3, LAGE3, LARS2, LCE1F, LCE2C, LCMT1, LENG1, LENG8,
LEO1, LGALS3BP, LGALS9, LIG1, LIG3, LPO, LSM14A, MAEA, MAF1, MANBAL, MBD6, MBLAC1, MBTD1, MCMBP, MCPH1, MCTS1, MDM2, MDM4, MEAF6, MED19, MED7, MEMO1, MEPE, METTL1, METTL17,
METTL5, MICOS10, MICOS13, MIIP, MIMS1, MIX23, MMP23B, MORF4L1, MPDU1, MPLKIP, MPRIP, MRE11, MRM2, MRPL1, MRPL12, MRPL14, MRPL16, MRPL17, MRPL18, MRPL19, MRPL22, MRPL23, MRPL24, MRPL28, MRPL3,
MRPL44, MRPL46, MRPL47, MRPL48, MRPL50, MRPL51, MRPL54, MRPL58, MRPS15, MRPS18B, MRPS2, MRPS25, MRPS26, MRPS27, MRPS30, MRPS31, MRPS35, MRPS6, MTFMT, MTG1, MTIF2, MTRF1L, MXRA7, NAA30, NAA35,
NANOS3, NAP1L1, NARS2, NASP, NCR2, NDUFA1, NDUFA10, NDUFA13, NDUFA2, NDUFA3, NDUFA5, NDUFA6, NDUFA8, NDUFA9, NDUFAF7, NDUFB1, NDUFB11, NDUFB2, NDUFB4, NDUFB5, NDUFB8, NDUFC1, NDUFS1, NDUFS2, NDUFS3,
NDUFS7, NDUFV1, NFKBIE, NFRKB, NFU1, NIPBL, NME2, NPM1, NR2C2AP, NRDC, NSMCE1, NSMCE2, NSMCE4A, NSUN4, NUP35, OGA, OLA1, ORC2, PALB2, PAQR6, PARP1, PARS2, PDCD5, PDE12, PDIA3,
PDSS1, PHC1, PHF12, PI4KB, PIAS4, PIGY, PIH1D1, PIK3CA, PIK3R4, PINX1, PLEKHM1, PNISR, PNKP, POC1A, POLE3, POLG, POLR1G, POLR2M, POT1, PPA2, PPHLN1, PPM1D, PPM1G, PPME1, PPP4R3A,
PRCC, PRDM10, PRKAR1A, PRORP, PRPF39, PRRC2A, PRRC2C, PSMG1, PTAR1, PTBP1, PTCD1, PTMS, PTP4A2, PTRH2, PYM1, QRICH1, QRSL1, RAD51B, RANBP1, RANBP3, RARS2, RBM12, RBM15, RBM27, RBM34,
RBSN, RCC1L, RCOR2, REST, REV3L, RFWD3, RGP1, RHPN1, RIF1, RNASEK, RNF11, RNF168, RNF40, RP9, RPL13A, RPL15, RPL21, RPL22L1, RPL23A, RPL35A, RPL36A, RPL6, RPL7L1, RPRD1B, RPRML,
RPS10, RPS2, RPSA, RPUSD4, RRN3, RSAD1, RSRC2, RTN4IP1, RTRAF, RTTN, SAFB, SBK1, SBNO2, SCNM1, SCRT1, SCYL1, SEPHS1, SEPHS2, SERINC4, SETD2, SETD5, SETDB1, SFR1, SH3GL1, SHISA5,
SLC11A2, SLC16A6, SLC25A26, SLC25A28, SLC25A38, SLC25A51, SLC38A2, SLC39A10, SLF2, SLIRP, SLX4, SLX9, SMARCA4, SMARCD1, SMG1, SNRNP48, SNRPD3, SOX9, SPRR1B, SREK1, SRSF9, SSBP1, SSBP3, STAG1, STAG2,
STAMBP, STARD7, STK40, SUMO2, SUPT20H, SVBP, SYNCRIP, TACC3, TADA2A, TADA3, TAF6L, TAGLN2, TAX1BP3, TBL1XR1, TDP2, TEDC1, TEDC2, TEFM, TEN1, THRAP3, THRSP, TIMM50, TIMMDC1, TIPRL, TKT,
TMEM126B, TMEM167A, TMEM203, TMEM276, TMEM92, TOMM70, TOX4, TPH2, TPRKB, TRAF2, TRAPPC13, TRIM8, TRMT10C, TRMT6, TRMT61A, TRNAU1AP, TRUB2, TSEN34, TSLIG3B, TSPAN31, TSR3, TTC14, TUBD1, TUBE1, TUFM,
TWNK, UBAP2L, UBE2H, UBE2Q1, UBE2T, UBE2Z, UBE4B, UGCG, UGP2, UIMC1, UNC13D, UNC50, UQCRB, UQCRQ, USE1, USP1, USP17L10, USP18, USP32, VMA21, VPS36, VPS52, VPS53, VPS54, VTI1B,
WBP4, WDR26, WDR36, WDR48, WDR70, WDR73, WDR89, WNT1, XAGE3, XPR1, XRCC1, XRCC2, XRCC4, YIPF5, YTHDF2, YWHAZ, ZBTB39, ZC3H13, ZEB2, ZFC3H1, ZFX, ZGRF1, ZMYND8, ZNF217, ZNF593,
ZNF622, ZNF710, ZRANB2, ZWILCH, ZZZ3
